# cell surface

Organism: Saccharomyces cerevisiae S288C
Source: Gene Ontology annotations
Aspect: cellular component
Evidence codes: IBA biological aspect of ancestor; IC inferred by curator; IEA electronic annotation

The external part of the cell wall and/or plasma membrane.

Genes annotated directly (1):
- SRL1 (Srl1p): located in, IEA

Genes annotated directly: is active in, IBA (9):
DSE4 MSB2 SCW10 HKR1 SCW4 SCW11 BGL2 ACF2 ZPS1

Complexes and other annotated entities (1):
- a-agglutinin: located in, IC PMID:11278672

Identifier: GO:0009986
Synonyms: cell associated; cell bound
Parent terms: is a cellular anatomical structure
